Organism: Homo sapiens
Source: GeneSigDB
Tissue: Ovarian
Study organism: Human
Platform: RT-PCR
Source paper: PMID 19112514, tableS11

Genes (33):
MMP7, EFNB2, PLAUR, ETS1, TGFB1, NRP1, TP53, IL6, PLAU, AURKC, CXCL12, EPOR, EGF, EPHB4, FGF2, EDNRA, TIMP1, MMP3, EDNRB, ID1, PDGFRB, CD34, BRCA2, CXCL8, EDN1,
ROBO1, FLT1, NOS3, PDGFRA, KLK6, VEGFB, CXCL1, EPHB2

Signature: Ovarian_Mendiola08_34genes_Survival
Supplementary Table 1. Profile genes associated with overall survival.
